# SYK

Organism: Homo sapiens
Source: Harmonizome dataset Hub Proteins Protein-Protein Interactions
Set type: hub protein
Association: protein-hub protein associations from aggregated protein-protein interaction data
Measurement: association by data aggregation

spleen tyrosine kinase. This gene encodes a member of the family of non-receptor type Tyr protein kinases. This protein is widely expressed in hematopoietic cells and is involved in coupling activated immunoreceptors to downstream signaling events that mediate diverse cellular responses, including proliferation, differentiation, and phagocytosis. It is thought to be a modulator of epithelial cell growth and a potential tumour suppressor in human breast carcinomas. Alternatively spliced transcript variants encoding different isoforms have been found for this gene. [provided by RefSeq, Mar 2010] (NCBI Entrez Gene Database, 6850)

Genes (132):
- BLNK (B cell linker)
- BTK (Bruton tyrosine kinase)
- CBL (Cbl proto-oncogene)
- CBLB (Cbl proto-oncogene B)
- CD19 (CD19 molecule)
- CD22 (CD22 molecule)
- CD247 (CD247 molecule)
- CD33 (CD33 molecule)
- CD3E (CD3 epsilon subunit of T-cell receptor complex)
- CD3G (CD3 gamma subunit of T-cell receptor complex)
- CD4 (CD4 molecule)
- CD72 (CD72 molecule)
- CD79A (CD79a molecule)
- CD79B (CD79b molecule)
- CEACAM3 (CEA cell adhesion molecule 3)
- CEP152 (centrosomal protein 152)
- CLEC1B (C-type lectin domain family 1 member B)
- CLEC7A (C-type lectin domain containing 7A)
- CRKL (CRK like proto-oncogene, adaptor protein)
- CSF1 (colony stimulating factor 1)
- CSF2RB (colony stimulating factor 2 receptor subunit beta)
- CSF3R (colony stimulating factor 3 receptor)
- CTTN (cortactin)
- DBNL (drebrin like)
- DUSP3 (dual specificity phosphatase 3)
- EGFR (epidermal growth factor receptor)
- EPOR (erythropoietin receptor)
- ERBB2 (erb-b2 receptor tyrosine kinase 2)
- ERBB3 (erb-b2 receptor tyrosine kinase 3)
- ERBB4 (erb-b2 receptor tyrosine kinase 4)
- EZR (ezrin)
- FCER1G (Fc epsilon receptor Ig)
- FCGR1A (Fc gamma receptor Ia)
- FCGR2A (Fc gamma receptor IIa)
- FCGR2C (Fc gamma receptor IIc (gene/pseudogene))
- FCRL3 (Fc receptor like 3)
- FGR (FGR proto-oncogene, Src family tyrosine kinase)
- FYN (FYN proto-oncogene, Src family tyrosine kinase)
- GAB2 (GRB2 associated binding protein 2)
- GAB4 (GRB2 associated binding protein family member 4)
- GCSAM (germinal center associated signaling and motility)
- GP1BA (glycoprotein Ib platelet subunit alpha)
- GRB2 (growth factor receptor bound protein 2)
- HCLS1 (hematopoietic cell-specific Lyn substrate 1)
- HDAC1 (histone deacetylase 1)
- HDAC2 (histone deacetylase 2)
- HDAC3 (histone deacetylase 3)
- HDAC4 (histone deacetylase 4)
- HDAC6 (histone deacetylase 6)
- HDAC9 (histone deacetylase 9)
- HNRNPU (heterogeneous nuclear ribonucleoprotein U)
- IL15RA (interleukin 15 receptor subunit alpha)
- IL2RB (interleukin 2 receptor subunit beta)
- INSR (insulin receptor)
- ITGB2 (integrin subunit beta 2)
- ITGB3 (integrin subunit beta 3)
- JAK1 (Janus kinase 1)
- LAT (linker for activation of T cells)
- LAT2 (linker for activation of T cells family member 2)
- LAX1 (lymphocyte transmembrane adaptor 1)
- LCK (LCK proto-oncogene, Src family tyrosine kinase)
- LCP2 (lymphocyte cytosolic protein 2)
- LYN (LYN proto-oncogene, Src family tyrosine kinase)
- MAP4K1 (mitogen-activated protein kinase kinase kinase kinase 1)
- MAPK3 (mitogen-activated protein kinase 3)
- MAPT (microtubule associated protein tau)
- MS4A2 (membrane spanning 4-domains A2)
- MSN (moesin)
- MYD88 (MYD88 innate immune signal transduction adaptor)
- NEDD4 (NEDD4 E3 ubiquitin protein ligase)
- NFAM1 (NFAT activating protein with ITAM motif 1)
- NHERF1 (NHERF family PDZ scaffold protein 1)
- PAG1 (phosphoprotein membrane anchor with glycosphingolipid microdomains 1)
- PAK2 (p21 (RAC1) activated kinase 2)
- PIK3AP1 (phosphoinositide-3-kinase adaptor protein 1)
- PIK3CA (phosphatidylinositol-4,5-bisphosphate 3-kinase catalytic subunit alpha)
- PIK3CB (phosphatidylinositol-4,5-bisphosphate 3-kinase catalytic subunit beta)
- PIK3CD (phosphatidylinositol-4,5-bisphosphate 3-kinase catalytic subunit delta)
- PIK3CG (phosphatidylinositol-4,5-bisphosphate 3-kinase catalytic subunit gamma)
- PIK3R1 (phosphoinositide-3-kinase regulatory subunit 1)
- PIK3R2 (phosphoinositide-3-kinase regulatory subunit 2)
- PIK3R3 (phosphoinositide-3-kinase regulatory subunit 3)
- PIK3R5 (phosphoinositide-3-kinase regulatory subunit 5)
- PIP5K1B (phosphatidylinositol-4-phosphate 5-kinase type 1 beta)
- PLCG1 (phospholipase C gamma 1)
- PLCG2 (phospholipase C gamma 2)
- POU2AF1 (POU class 2 homeobox associating factor 1)
- PRKCA (protein kinase C alpha)
- PRKCB (protein kinase C beta)
- PRKD1 (protein kinase D1)
- PTK2 (protein tyrosine kinase 2)
- PTK2B (protein tyrosine kinase 2 beta)
- PTPN11 (protein tyrosine phosphatase non-receptor type 11)
- PTPN6 (protein tyrosine phosphatase non-receptor type 6)
- PXN (paxillin)
- RASA1 (RAS p21 protein activator 1)
- RHBG (Rh family B glycoprotein)
- RPS6KA1 (ribosomal protein S6 kinase A1)
- RPS6KB1 (ribosomal protein S6 kinase B1)
- RPS6KB2 (ribosomal protein S6 kinase B2)
- SELPLG (selectin P ligand)
- SH2B2 (SH2B adaptor protein 2)
- SH3BP2 (SH3 domain binding protein 2)
- SHC1 (SHC adaptor protein 1)
- SHC2 (SHC adaptor protein 2)
- SHC3 (SHC adaptor protein 3)
- SHC4 (SHC adaptor protein 4)
- SIRPB1 (signal regulatory protein beta 1)
- SIT1 (signaling threshold regulating transmembrane adaptor 1)
- SLA (Src like adaptor)
- SLC4A1 (solute carrier family 4 member 1 (Diego blood group))
- SNCA (synuclein alpha)
- SP1 (Sp1 transcription factor)
- SRC (SRC proto-oncogene, non-receptor tyrosine kinase)
- STAT1 (signal transducer and activator of transcription 1)
- STAT3 (signal transducer and activator of transcription 3)
- STAT5A (signal transducer and activator of transcription 5A)
- SWAP70 (switching B cell complex subunit SWAP70)
- SYK (spleen associated tyrosine kinase)
- TAMALIN (trafficking regulator and scaffold protein tamalin)
- TICAM1 (TIR domain containing adaptor molecule 1)
- TLR4 (toll like receptor 4)
- TNFRSF1A (TNF receptor superfamily member 1A)
- TRAF6 (TNF receptor associated factor 6)
- TUBA1A (tubulin alpha 1a)
- TUBA4A (tubulin alpha 4a)
- TYROBP (transmembrane immune signaling adaptor TYROBP)
- UBB (ubiquitin B)
- UBC (ubiquitin C)
- VAV1 (vav guanine nucleotide exchange factor 1)
- VAV2 (vav guanine nucleotide exchange factor 2)
- VAV3 (vav guanine nucleotide exchange factor 3)

Link: http://www.ncbi.nlm.nih.gov/gene/6850
